box C/D methylation guide snoRNP complex
Schizosaccharomyces pombe, Gene Ontology annotations

A ribonucleoprotein complex containing a box C/D type RNA that is capable of ribose-2'-O-methylation of target RNAs. Box C/D type RNAs are widespread in eukaryotes and in Archaea, suggesting that an RNA-based guide mechanism for directing specific RNA 2'-O-ribose methylations was present in the common ancestor of Archaea and Eukarya.

Identifier: GO:0031428
Synonyms: box C/D snoRNP ribose 2'-O methylase complex
Parent terms: is a box C/D RNP complex
Aspect: cellular component
Evidence codes: IBA biological aspect of ancestor; IEA electronic annotation

Genes annotated directly (5):
- snu13 (U3 snoRNP-associated protein Snu13): part of, IBA
- nop56 (U3 snoRNP protein Nop56): part of, IEA; IBA
- SPOM_SPBC4.02C (rRNA methyltransferase): part of, IBA
- fib1 (fibrillarin): part of, IBA
- nop58 (U3 snoRNP protein Nop58): part of, IEA; IBA
